Organism: Homo sapiens
Source: CellMarker 2.0
Tissue: Undefined
Condition: Basal cell carcinoma

Marker genes (3):
- TP63 (tumor protein p63): experiment (PMID 31359002)
- BCAM (basal cell adhesion molecule (Lutheran blood group)): experiment (PMID 31359002)
- EPCAM (epithelial cell adhesion molecule): experiment (PMID 31359002)

Cell type: Cancer cell, Undefined, Basal cell carcinoma
Cell Ontology: CL:0001064
Papers: Clonal replacement of tumor-specific T cells following PD-1 blockade. Nature medicine 2019 (PMID 31359002)
